microRNA set: GO0019470 4 hydroxyproline catabolic process
Species: Homo sapiens
Database: miEAA, miRWalk GO mature

microRNAs (9):
- hsa-miR-128-3p
- hsa-miR-16-5p
- hsa-miR-17-3p
- hsa-miR-196a-5p
- hsa-miR-23b-5p
- hsa-miR-342-3p
- hsa-miR-484
- hsa-miR-92a-3p
- hsa-miR-93-3p
